Organism: Homo sapiens
Source: DGIdb

Targets (7):
- CYP1A2 (cytochrome P450 family 1 subfamily A member 2): DTC
- CYP2C9 (cytochrome P450 family 2 subfamily C member 9): DTC
- HSD17B10 (hydroxysteroid 17-beta dehydrogenase 10): DTC
- HTR2A (5-hydroxytryptamine receptor 2A): agonist; GuideToPharmacology
- HTR2B (5-hydroxytryptamine receptor 2B): agonist; GuideToPharmacology
- HTR2C (5-hydroxytryptamine receptor 2C): agonist; GuideToPharmacology
- RGS4 (regulator of G protein signaling 4): DTC

Compound: MK-212
